GO term: 3-oxoacyl-[acyl-carrier-protein] synthase activity
Species: Gallus gallus
Database: Gene Ontology annotations
Description: Catalysis of the reaction: acyl-[acyl-carrier protein] + malonyl-[acyl-carrier protein] = 3-oxoacyl-[acyl-carrier protein] + CO2 + [acyl-carrier protein].
Identifier: GO:0004315
Synonyms: 3-oxoacyl-[acyl-carrier protein] synthase activity; 3-oxoacyl-ACP synthase activity; ketoacyl-ACP synthase activity
Parent terms: is a acyltransferase activity, transferring groups other than amino-acyl groups
Aspect: molecular function
Evidence codes: IBA biological aspect of ancestor; IEA electronic annotation

Genes annotated directly (2):
- FASN (fatty acid synthase): enables, IEA
- OXSM (3-oxoacyl-ACP synthase, mitochondrial): enables, IEA; IBA
